# Breast Neoplasms

Organism: Rattus norvegicus
Source: Rat Genome Database disease ontology annotations
Further genes annotated only to more specific terms: 6898
Evidence codes: EXP inferred from experiment; IDA direct assay; ISO sequence orthology; TAS traceable author statement

Tumors or cancer of the human BREAST.

Genes annotated directly (592):
- Abca8: ISO from CTD PMID:35191604
- Abcb1a: ISO PMID:19752884; ISO from CTD PMID:22311042
- Abcb1b: ISO from CTD PMID:14633655
- Abcc1: ISO from CTD PMID:25078270
- Abcg2: ISO from CTD PMID:10930538
- Abl1: ISO from CTD PMID:20234815
- Acacb: ISO from CTD PMID:35191604
- Ache: ISO from CTD PMID:23063927
- Acta2: ISO from CTD PMID:25330770
- Acvr1: ISO from CTD PMID:23180569
- Adam10: ISO from CTD PMID:16583263
- Adam33: ISO from CTD PMID:30226539
- Adamts1: ISO from CTD PMID:23289900
- Adar: ISO from CTD PMID:28188287
- Adrb2: ISO from GAD PMID:15118671
- Afp: ISO from CTD PMID:18497072
- Ager: ISO PMID:18058469; ISO PMID:24619131
- Agr2: ISO from CTD PMID:20531310
- Ahr: ISO from CTD PMID:21515334
- Akap12: ISO from CTD PMID:16298037
- Akt1: ISO from ClinVar PMID:17611497; ISO PMID:17892507; ISO PMID:18955974; 1 more | susceptibility, ISO PMID:17611497
- Akt2: ISO PMID:16847462; ISO from CTD PMID:19075277
- Aldoa (aldolase, fructose-bisphosphate A): ISO from CTD PMID:20562527
- Alk: ISO from CTD PMID:29915430
- Alkbh8: ISO from CTD PMID:27811057
- Ang: ISO PMID:9539780 | disease progression, ISO PMID:15776477; ISO PMID:9748135
- Angptl4: ISO from CTD PMID:21489049
- Ankrd34a: ISO from CTD PMID:29915430
- Anxa1: disease progression, ISO PMID:20353277
- Apc2: ISO from CTD PMID:18507500
- Aprt: ISO from CTD PMID:17659439
- Ar: ISO from CTD PMID:21633166
- Araf: ISO from CTD PMID:12432273
- Areg: ISO from CTD PMID:11237771
- Arf1: ISO from CTD PMID:27517156
- Arhgdia: ISO from CTD PMID:20562527
- Arid1a: ISO from CTD PMID:31932695
- Arrdc3: ISO from CTD PMID:25038754
- Artn: ISO from CTD PMID:20305694
- Atg10: ISO from CTD PMID:29915430
- Atm: ISO from CTD; ISO from ClinVar PMID:10817650
- Atp6ap1l: ISO from CTD PMID:29915430
- Atp7b: ISO from CTD PMID:11802810
- Aurka: ISO from CTD PMID:18497064
- B4gat1: ISO from CTD PMID:29915430
- Bag1 (BAG cochaperone 1): ISO from CTD PMID:19066611
- Bap1: ISO from CTD PMID:25231345
- Bard1: ISO from CTD; ISO from ClinVar PMID:25741868
- Bax: ISO from CTD PMID:22572619
- Bcar3: ISO from CTD PMID:19075277
- Bche: ISO from CTD PMID:23063927
- Bcl2: ISO from CTD PMID:12517783; ISO PMID:18427947 | disease progression, ISO PMID:17908970; ISO PMID:18430249
- Bcl2a1: ISO from CTD PMID:16298037
- Bcl2l1: ISO PMID:17675586
- Bgn (biglycan): ISO from CTD PMID:35234341
- Birc2: ISO from CTD PMID:25330770
- Birc5: ISO from CTD PMID:16322251 | disease progression, ISO PMID:17086357; ISO PMID:17240580; ISO PMID:18227733; 1 more
- Bmp2: ISO from CTD PMID:16298037
- Bmp4: ISO from CTD PMID:23180569
- Bmpr2: ISO from CTD PMID:23180569
- Braf: ISO from ClinVar PMID:12068308
- Brca1: ISO from ClinVar PMID:10090881; ISO from ClinVar PMID:10340909; ISO from CTD PMID:10788334; 10 more
- Brca2: ISO from ClinVar PMID:10323242; ISO from ClinVar PMID:11139248; ISO from CTD PMID:20135344; 4 more | susceptibility, ISO PMID:8524414
- Brf1 (BRF1 general transcription factor IIIB subunit): ISO from CTD PMID:32198086
- Brip1: ISO from CTD; ISO from ClinVar PMID:11301010; ISO from ClinVar PMID:15285897; 1 more
- C1qbp: ISO from CTD PMID:21466612
- C8h11orf65: ISO from ClinVar PMID:10817650
- Cadm1: ISO from CTD PMID:17260099
- Casp6: ISO PMID:10574243; ISO PMID:15210759
- Casp7: ISO from CTD PMID:16583263
- Casp8: ISO from CTD PMID:15601643
- Cat: ISO from CTD PMID:25322848
- Cav1: ISO from CTD PMID:19234134
- Ccl20: ISO from CTD PMID:16298037
- Ccl5 (C-C motif chemokine ligand 5): ISO PMID:18708360
- Ccnd1: ISO from CTD PMID:12839951 | disease progression, ISO PMID:15647071 | susceptibility, ISO PMID:18194538
- Ccnd2: ISO PMID:11289162; ISO PMID:17549626
- Ccnd3: ISO PMID:19142864
- Ccne1: ISO from CTD PMID:19385967
- Ccnh: ISO from CTD PMID:30705370
- Cct5: ISO from CTD PMID:17659439
- Cd109: ISO from CTD PMID:18507500
- Cd40: ISO from CTD PMID:17043144
- Cd44: ISO PMID:18091389
- Cd74: ISO from CTD PMID:19602265
- Cda: ISO from CTD PMID:10811482
- Cdh1: ISO from CTD PMID:17520682; ISO PMID:18210882; ISO PMID:18225549
- Cdh2: ISO from CTD PMID:27811057
- Cdh5: ISO from CTD PMID:18507500
- Cdkn1a: ISO PMID:18174243 | disease progression, ISO PMID:16537179
- Cdkn1b: ISO from CTD PMID:17092400
- Cdkn2a: ISO from CTD PMID:20948315; ISO PMID:8686738 | susceptibility, ISO PMID:15879498; ISO PMID:23712779
- Cdkn2a_v1: ISO PMID:8686738 | susceptibility, ISO PMID:23712779
- Cdkn2a_v2: susceptibility, ISO PMID:23712779
- Cenpf: ISO from CTD PMID:17659439
- Cfl1: ISO from CTD PMID:20562527
- Cftr: ISO from ClinVar PMID:10925568
- Chek1: ISO from CTD PMID:25688741
- Chek2: ISO from ClinVar PMID:10617473; ISO from CTD PMID:11967536; ISO PMID:11967536
- Cldn1: ISO from CTD PMID:19579870
- Cldn4: ISO from CTD PMID:19142967
- Clic1: ISO from CTD PMID:20562527
- Clu (clusterin): severity, ISO PMID:17203891 | treatment, ISO PMID:22613415
- Clul1: ISO from CTD PMID:21466612
- Cmc2: ISO from CTD PMID:17659439
- Cnr2: ISO from CTD PMID:16818634
- Col7a1 (collagen type VII alpha 1 chain): ISO from CTD PMID:18507500
- Comt: ISO from CTD PMID:15455371
- Cotl1: ISO from CTD PMID:20562527
- Cpt1a (carnitine palmitoyltransferase 1A): ISO from CTD PMID:25151356
- Crhr1: ISO from CTD PMID:29915430
- Crkl: ISO PMID:16391854
- Csf1: ISO from CTD PMID:16618760; ISO PMID:16618760
- Csf1r (colony stimulating factor 1 receptor): ISO from CTD PMID:16618760
- Csf2: ISO from CTD PMID:11325840
- Csf3: ISO from CTD PMID:12926135
- Cst6: ISO from CTD PMID:17043665
- Ctnna1: ISO PMID:11431364; ISO PMID:17223851
- Ctnnb1 (catenin beta 1): ISO from CTD PMID:12165863; ISO PMID:17223851 | disease progression, ISO PMID:16707478
- Ctu1: ISO from CTD PMID:27811057
- Ctu2: ISO from CTD PMID:27811057
- Cul5 (cullin 5): ISO from CTD PMID:20949323
- Cxcl12: ISO from CTD PMID:18521742
- Cxcl2: ISO from CTD PMID:16298037
- Cxcl9 (C-X-C motif chemokine ligand 9): ISO from CTD PMID:18925433
- Cxcr4: ISO from CTD PMID:25753200
- Cyp17a1: ISO from CTD PMID:19913079
- Cyp19a1: ISO from CTD PMID:11850205
- Cyp1a1: ISO from CTD PMID:16792888
- Cyp1b1 (cytochrome P450, family 1, subfamily b, polypeptide 1): ISO from CTD PMID:16298037
- Cyp24a1: ISO from CTD PMID:16280049
- Cyp2b1: EXP from CTD PMID:10811482
- Cyp2d4: ISO from CTD PMID:19597703
- Cyp3a2: ISO from CTD PMID:15496535
- Dap3: ISO from CTD PMID:21466612
- Ddit3: ISO from CTD PMID:14604972
- Dek: ISO from CTD PMID:27811057
- Depp1: ISO from CTD PMID:16298037
- Des: ISO from CTD PMID:25330770
- Dhfr (dihydrofolate reductase): ISO from CTD PMID:21501481
- Dicer1 (dicer 1 ribonuclease III): ISO from ClinVar PMID:25741868
- Dio3: ISO from CTD PMID:25330770
- Dkk1: ISO from CTD PMID:18283316
- Dll1 (delta like canonical Notch ligand 1): ISO from CTD PMID:21036696
- Dll4 (delta like canonical Notch ligand 4): ISO from CTD PMID:21036696
- Dnmt1: ISO from CTD PMID:22520950
- Dnmt3a: ISO from CTD PMID:22520950
- Dnmt3b: ISO from CTD PMID:18221536
- Dpyd: ISO from CTD PMID:19020767
- Dsc3: ISO from CTD PMID:16799634
- Dtx3: ISO from CTD PMID:25151356
- Dync2h1: ISO from CTD PMID:25330770
- E2f1 (E2F transcription factor 1): ISO from CTD PMID:14672398
- Ednrb: ISO from CTD PMID:16244791
- Eef1b2: ISO from CTD PMID:20562527
- Eef2: ISO from CTD PMID:20562527
- Efemp1: ISO from CTD PMID:19115204
- Efna1: ISO from CTD PMID:20154726
- Egf: ISO from CTD PMID:16175315
- Egfr: ISO from CTD PMID:16950593 | disease progression, ISO PMID:21107114
- Eif2s2: ISO from CTD PMID:25151356
- Eif6: ISO from CTD PMID:25151356
- Elk3: ISO from CTD PMID:16583263
- Elp1: ISO from CTD PMID:27811057
- Elp3: ISO from CTD PMID:27811057
- Emsy: ISO from CTD PMID:19636701
- Eng: treatment, ISO PMID:21431419
- Eno1: ISO from CTD PMID:19655245
- Ep300: ISO from CTD PMID:26229107
- Epb41l3: ISO from CTD PMID:17260099
- Ephb4: ISO from CTD PMID:23063927
- Epor: ISO from CTD PMID:19706814
- Erbb2: ISO from CTD PMID:10897039; ISO PMID:17119686; ISO PMID:18245541; 2 more | disease progression, ISO PMID:18269779 | treatment, ISO PMID:16609042
- Erbb3: ISO PMID:17465220; ISO from CTD PMID:21638049 | disease progression, ISO PMID:18182100
- Erbb4: ISO PMID:17465220 | disease progression, ISO PMID:18182100 | susceptibility, ISO PMID:18094435
- Ercc2: disease progression, ISO PMID:19307510
- Esr1: ISO from CTD PMID:17417639; ISO PMID:19028706; ISO from ClinVar PMID:24185510
- Esr2: ISO from CTD PMID:17132221 | disease progression, ISO PMID:18234277 | treatment, ISO PMID:24047421
- Esrra: ISO from CTD PMID:20961995
- Ets2 (ETS proto-oncogene 2, transcription factor): ISO from CTD PMID:16298037
- Etv4: ISO from CTD PMID:21679465
- Evl: ISO from CTD PMID:18507500
- Exo1: ISO from CTD PMID:25751625
- Ezh2: ISO from CTD PMID:21903722
- F3 (coagulation factor III, tissue factor): ISO from CTD PMID:15562024
- Fabp7: ISO from CTD PMID:22322885
- Faslg: ISO PMID:10640988 | susceptibility, ISO PMID:17183065
- Fasn: ISO from CTD PMID:17089011
- Fbl: ISO from CTD PMID:21466612
- Fbxw7: ISO from CTD PMID:17588203
- Fgd5: ISO from CTD PMID:25151356
- Fgf10: ISO from CTD PMID:18438407
- Fgf3: ISO from CTD PMID:21936542
- Fgf4: ISO from CTD PMID:21936542
- Fgfr1: ISO from CTD PMID:20179196
- Fgfr2: ISO from CTD PMID:17529967
- Fhit: ISO PMID:10930803 | severity, ISO PMID:17164758
- Fhl2: ISO from CTD PMID:17682292
- Fkbpl: ISO from CTD PMID:20103631
- Flacc1: ISO from CTD PMID:29915430
- Flna: ISO from CTD PMID:26437033
- Flt1: ISO PMID:11857378; ISO from CTD PMID:23146280 | severity, ISO PMID:12910290
- Fn1 (fibronectin 1): ISO from CTD PMID:24014025
- Fos: ISO from CTD PMID:16298037
- Fosl1: ISO PMID:17254320
- Foxa1: ISO from CTD PMID:23001124
- Foxc1: disease progression, ISO PMID:20056007; ISO PMID:20338046
- Foxm1: ISO from CTD PMID:20208560
- Foxp3: ISO from CTD PMID:17570480
- Foxq1: ISO from CTD PMID:27129776
- Fst: ISO from CTD PMID:16298037
- Fto: ISO from CTD PMID:23535733
- Galnt12: ISO from ClinVar PMID:25741868
- Galnt16: ISO from CTD PMID:29915430
- Gdf10: ISO from CTD PMID:23180569
- Gen1: ISO from ClinVar PMID:25741868
- Gja1: ISO from CTD PMID:29180066
- Gnai2: ISO from CTD PMID:18925433
- Gper1 (G protein-coupled estrogen receptor 1): ISO from CTD PMID:24440569
- Gpi: ISO from CTD PMID:17659439
- Gpnmb: ISO from CTD PMID:18507500
- Gpx1: ISO from CTD PMID:12810669
- Gpx2: ISO from CTD PMID:18056462
- Gpx4: ISO from CTD PMID:17634480
- Grb7 (growth factor receptor bound protein 7): ISO from CTD PMID:17426702
- Grik2: ISO from CTD PMID:30705370
- Gsk3b: ISO from CTD PMID:35639300
- Gstm1: disease progression, ISO PMID:18080216 | susceptibility, ISO PMID:17624589
- Gstp1: ISO from CTD PMID:25322848
- Gucy1a2: ISO from CTD PMID:18507500
- Gzmb: ISO from CTD PMID:19446661
- H19: ISO from CTD PMID:28544374; ISO PMID:9811352 | susceptibility, ISO PMID:18708391
- H1f2: ISO from CTD PMID:17659439
- H2ax: ISO from CTD PMID:18925433
- H2bc12: ISO from CTD PMID:17659439
- H6pd: ISO from CTD PMID:29295867
- Hadhb: ISO from CTD PMID:21466612
- Hapln4: ISO from CTD PMID:29915430
- Hes1: ISO from CTD PMID:20197467
- Hey1: ISO from CTD PMID:21036696
- Hey2: ISO from CTD PMID:21036696
- Heyl: ISO from CTD PMID:21036696
- Hhex: ISO from CTD PMID:16854221
- Hic1: ISO from CTD PMID:20154726
- Hif1a: ISO PMID:19064988; ISO from CTD PMID:24349381 | disease progression, ISO PMID:17245699
- Hmmr (hyaluronan-mediated motility receptor): ISO from CTD PMID:17922014
- Hmox1: ISO from CTD PMID:16298037
- Hnrnpk: ISO from CTD PMID:21466612
- Hnrnpl: ISO from CTD PMID:21466612
- Hnrnpr: ISO from CTD PMID:21466612
- Hoxb13 (homeo box B13): ISO PMID:19250546; ISO from CTD PMID:24239177 | disease progression, ISO PMID:17453342
- Hoxb9: ISO from CTD PMID:27182052
- Hoxd11: ISO from CTD PMID:15818620
- Hp: ISO from CTD PMID:16597321
- Hpse (heparanase): ISO from CTD PMID:16391819
- Hras: ISO from CTD PMID:12165863
- Hrg: ISO from CTD PMID:19552798
- Hsp90aa1 (heat shock protein 90 alpha family class A member 1): ISO from CTD PMID:20562527
- Hspa1a: ISO from CTD PMID:15665820
- Hspa5: ISO PMID:20957756
- Ibsp: ISO from CTD PMID:24980816
- Icam5: ISO from CTD PMID:18507500
- Idh1: ISO from ClinVar PMID:18772396
- Ido1: ISO from CTD PMID:18925433
- Ifnb1: ISO from CTD PMID:18608205
- Ifng: ISO from CTD PMID:19446661
- Igbp1: ISO from CTD PMID:21339737
- Igf1: ISO from CTD PMID:17520698
- Igf1r: ISO from CTD PMID:21057462
- Igfbp5: ISO from CTD PMID:20354179
- Igfbp7: ISO from CTD PMID:12592389
- Il10: ISO from CTD PMID:29582634
- Il13: susceptibility, ISO PMID:18989750 | treatment, ISO PMID:17438063
- Il17a: treatment, ISO PMID:24674692
- Il1b: ISO from CTD PMID:16298037
- Il24: ISO from CTD PMID:16298037
- Il6: ISO from CTD PMID:16298037 | susceptibility, ISO PMID:11426023
- Insr: ISO PMID:17221153
- Itsn2 (intersectin 2): ISO from CTD PMID:18925433
- Jag1 (jagged canonical Notch ligand 1): ISO from CTD PMID:21036696
- Jag2: ISO from CTD PMID:21036696
- Jmjd6: ISO from CTD PMID:30619488
- Jun: ISO from ClinVar; ISO from CTD PMID:16298037
- Jup: ISO PMID:7604000 | severity, ISO PMID:11276001
- Kat6a: severity, ISO PMID:25220592
- Kcnh1: ISO from CTD PMID:17520698
- Kdm4c: ISO PMID:23129632 | severity, ISO PMID:19784073
- Kdm5b: severity, ISO PMID:10336460
- Kdr: ISO from CTD PMID:20135347 | treatment, ISO PMID:14511401
- Kiss1: disease progression, ISO PMID:16320113 | severity, ISO PMID:17914099
- Kit: ISO PMID:14669790; ISO PMID:17848740; ISO from CTD PMID:20941507 | disease progression, ISO PMID:21388062 | severity, ISO PMID:17867595
- Klhdc10: ISO from CTD PMID:29915430
- Klhdc7a: ISO from CTD PMID:29915430
- Klk10: ISO from CTD PMID:16800735; ISO PMID:17585892; ISO PMID:19150938 | severity, ISO PMID:12087468
- Kmt2d: ISO from CTD PMID:26437033
- Kras: ISO from CTD; ISO PMID:3627975
- Krt14: ISO from CTD PMID:25330770
- Krt18: ISO from CTD PMID:20061804
- Krt5: ISO from CTD PMID:25330770
- Krt8: ISO from CTD PMID:20061804
- L3mbtl3: ISO from CTD PMID:29915430
- Lamtor5: ISO from CTD PMID:26229107
- Lbx1: ISO from CTD PMID:19651985
- Ldhal6b (lactate dehydrogenase A-like 6B): ISO from CTD PMID:20562527
- Ldhb: ISO from CTD PMID:23437403
- Lef1: ISO from CTD PMID:27811057
- Lep: ISO from CTD PMID:21353530
- Lepr: ISO from CTD PMID:21353530
- Lgr6: ISO from CTD PMID:18507500
- Limd2: ISO from CTD PMID:18925433
- Llgl1: ISO from CTD PMID:16298037
- Llgl2: ISO from CTD PMID:28114269
- Loxl2: ISO from CTD PMID:19330836
- Lpar1: ISO from CTD PMID:16298037
- Lrrc3b: ISO from CTD PMID:29915430
- Lrrc56: ISO from ClinVar PMID:11150980
- Lsp1: ISO from CTD PMID:17529967
- Macir: ISO from CTD PMID:30705370
- Mad1l1: ISO PMID:11423979
- Mal: ISO from CTD PMID:19208741
- Man2c1: ISO from CTD PMID:29915430
- Map2k4: susceptibility, ISO PMID:19404734
- Map2k7: ISO from CTD PMID:21317887
- Map3k1: ISO from CTD PMID:17529967
- Mcph1: severity, ISO PMID:20632086
- Mdm2 (MDM2 proto-oncogene): ISO from CTD PMID:26229107
- Mdm4: ISO from CTD PMID:23535733
- Mecom (MDS1 and EVI1 complex locus): ISO from CTD PMID:23770046
- Med12: ISO from CTD PMID:25038752
- Med28: ISO from CTD PMID:21942447
- Meis1: ISO from CTD PMID:19776672
- Mettl6: ISO from CTD PMID:25151356
- Mfge8: ISO from CTD PMID:21127199
- Mif: ISO from CTD PMID:19602265
- Mir101-2: ISO from CTD PMID:24475105
- Mir10a: ISO from CTD PMID:20099276
- Mir10b: ISO from CTD PMID:20099276
- Mir126a: ISO from CTD PMID:20099276
- Mir127: ISO from CTD PMID:20099276
- Mir132 (microRNA 132): ISO from CTD PMID:20099276
- Mir141: ISO from CTD PMID:20099276
- Mir145: ISO from CTD PMID:21463514
- Mir146a: ISO from CTD PMID:20099276
- Mir152: ISO from CTD PMID:28544374
- Mir200b: ISO from CTD PMID:19839049
- Mir200c: ISO from CTD PMID:19839049
- Mir205: ISO from CTD PMID:20099276
- Mir206: ISO from CTD PMID:20099276
- Mir214 (microRNA 214): ISO from CTD PMID:20099276
- Mir221: ISO from CTD PMID:20099276
- Mir222: ISO from CTD PMID:20099276
- Mir24-2: ISO from CTD PMID:21463514
- Mir29a: ISO from CTD PMID:20099276
- Mir301a: ISO from CTD PMID:29763890
- Mir342: ISO from CTD PMID:20099276
- Mir345 (microRNA 345): ISO from CTD PMID:20099276
- Mir429: ISO from CTD PMID:20099276
- Mir489: ISO from CTD PMID:20099276
- Mki67: ISO from CTD PMID:15706428
- Mme: ISO from CTD PMID:23063927
- Mmp1: ISO from CTD PMID:23548910
- Mmp13: disease progression, ISO PMID:18373849
- Mmp14: ISO from CTD PMID:24014025
- Mmp2: ISO PMID:17642161; ISO PMID:17851253; ISO from CTD PMID:18398872 | disease progression, ISO PMID:15538048; ISO PMID:16949931
- Mmp3: ISO from CTD PMID:16298037
- Mmp9: ISO from CTD PMID:19617202; ISO PMID:21159820; ISO PMID:23570558 | disease progression, ISO PMID:15538048; ISO PMID:18172859; ISO PMID:21151179
- Mrpl13: ISO from CTD PMID:21466612
- Mrpl19: ISO from CTD PMID:21466612
- Mrpl9: ISO from CTD PMID:21466612
- Mrps22: ISO from CTD PMID:21466612
- Mrps23: ISO from CTD PMID:25151356
- Mrps28: ISO from CTD PMID:21466612
- Mrps7: ISO from CTD PMID:21466612
- Msh6 (mutS homolog 6): ISO from ClinVar PMID:25741868
- Mst1: ISO from CTD PMID:28114269
- Mt3: ISO from CTD PMID:21170156
- Mtdh: ISO from CTD PMID:19111877
- Mthfr: ISO from CTD PMID:16777985
- Mtor: ISO from CTD PMID:30705370
- Mtr: ISO from CTD PMID:17595805
- Myc: ISO PMID:20820192 | treatment, IDA PMID:22439659
- Myh9: ISO from CTD PMID:28650484
- Nat2: ISO from CTD PMID:19692670
- Ncoa1: ISO from CTD PMID:20332317
- Ncoa2: ISO from CTD PMID:20332317
- Ncoa3: ISO from CTD PMID:20332317
- Ncor1: ISO from CTD PMID:19781322
- Ndrg1 (N-myc downstream regulated 1): ISO from CTD PMID:15341671
- Ndufs3: ISO from CTD PMID:21466612
- Nectin2: ISO from CTD PMID:23758976
- Nfe2l2: ISO from CTD PMID:32621833
- Nfkbia: ISO from CTD PMID:16298037
- Nisch: ISO from CTD PMID:29912916
- Nmbr: ISO from CTD PMID:24349381
- Nop9: ISO from CTD PMID:18507500
- Nos2: ISO from CTD PMID:15631943
- Nos3 (nitric oxide synthase 3): ISO from CTD PMID:15375496
- Notch1: ISO from CTD PMID:21036696
- Notch2: ISO from CTD PMID:21036696
- Notch3: ISO from CTD PMID:21036696
- Notch4: ISO from CTD PMID:21036696
- Nqo1: ISO from CTD PMID:18511948
- Nr2f1: ISO from CTD PMID:11850205
- Nr2f6: ISO from CTD PMID:11850205
- Nrcam: ISO from CTD PMID:18507500
- Nrg1: ISO from CTD PMID:19617202
- Nrip1: ISO from CTD PMID:22267197
- Nsd2: ISO from CTD PMID:24874954
- Nsun6: ISO from CTD PMID:28114269
- Nudt17: ISO from CTD PMID:29915430
- Nudt2: ISO from CTD PMID:20533549
- Ocln: ISO from CTD PMID:17459053
- Ogt: severity, ISO PMID:24214978
- Pabpc1: ISO from CTD PMID:21466612
- Paep: ISO from CTD PMID:22296396
- Pak1: ISO from CTD PMID:20179234
- Pak2: ISO PMID:22886747
- Palb2: ISO from ClinVar PMID:17200668; ISO from CTD PMID:28825726
- Parp1: ISO from CTD PMID:20941507
- Pcbp1 (poly(rC) binding protein 1): ISO from CTD PMID:35639300
- Pcna: disease progression, ISO PMID:8098267
- Pde2a (phosphodiesterase 2A): ISO from CTD PMID:12972520
- Pdgfa (platelet derived growth factor subunit A): ISO from CTD PMID:16298037
- Pdgfrb: ISO PMID:17050049
- Pdpk1: ISO from CTD PMID:24739482
- Pdzk1: ISO from CTD PMID:25751625
- Pecam1: ISO PMID:21890879
- Per3: ISO from CTD PMID:20625127
- Pgr: ISO from CTD PMID:19436038
- Phgdh: ISO from CTD PMID:21804546
- Pik3ca (phosphatidylinositol-4,5-bisphosphate 3-kinase, catalytic subunit alpha): ISO PMID:16847462; ISO PMID:18955974; ISO from CTD PMID:19196980
- Pik3r1 (phosphoinositide-3-kinase regulatory subunit 1): ISO PMID:17699716
- Pim1: ISO from CTD PMID:16298037
- Pin1: ISO from CTD PMID:19671742
- Pkd1: ISO from ClinVar PMID:25741868
- Pla2g4a: ISO from CTD PMID:21119660
- Plaat3: ISO PMID:9049257
- Plekhd1: ISO from CTD PMID:29915430
- Pms2: ISO from ClinVar PMID:25741868
- Pole: ISO from ClinVar PMID:24844595
- Ppargc1b: ISO from CTD PMID:20961995
- Ppp1r12b: ISO from CTD PMID:28650484
- Prc1: ISO from CTD PMID:25038754
- Prkca: ISO PMID:15454252; ISO PMID:17965220; ISO PMID:9474241
- Prss46: ISO from CTD PMID:29915430
- Psen2: ISO PMID:16474849
- Pten (phosphatase and tensin homolog): ISO PMID:16847462; ISO from CTD PMID:18066063; ISO from ClinVar PMID:21194675
- Ptges: ISO PMID:16353170
- Ptgs1: ISO from CTD PMID:18488158
- Ptgs2: ISO PMID:14605950; ISO from CTD PMID:16127422; ISO PMID:18612134 | susceptibility, ISO PMID:18334709
- Pthlh: ISO from CTD PMID:22267197
- Ptk2: ISO PMID:16136050; ISO PMID:16457699
- Ptprd (protein tyrosine phosphatase, receptor type, D): ISO from CTD PMID:18507500
- Rad50: ISO PMID:16474176 | treatment, ISO PMID:11373271
- Rad51b: ISO from CTD PMID:19330030
- Rad51c (RAD51 paralog C): ISO from CTD PMID:20400964
- Raf1: ISO from CTD PMID:12432273
- Ralyl: ISO from CTD PMID:21466612
- Rara: ISO from CTD PMID:26437033
- Rarb (retinoic acid receptor, beta): ISO from CTD PMID:16255778
- Rassf1: ISO PMID:12222680; ISO PMID:17325427
- Rb1: ISO PMID:11108660; ISO from CTD PMID:14672398 | disease progression, ISO PMID:1567185
- Rb1cc1: ISO from CTD PMID:21466612
- Rbm3: ISO from CTD PMID:19734850
- Rbp4: ISO from CTD PMID:35191604
- Rccd1: ISO from CTD PMID:29915430
- Recql: ISO from CTD PMID:25915596
- Rela: ISO PMID:16322341; ISO PMID:16728586; ISO from CTD PMID:20154269
- Reps2: ISO from CTD PMID:19776672
- Ret: ISO from ClinVar PMID:10646792
- Rgs2: ISO from CTD PMID:16298037
- Ribc2: ISO from CTD PMID:21466612
- Ric8a: ISO from CTD PMID:29915430
- Rmnd1: ISO from CTD PMID:29915430
- Rnf115: ISO from CTD PMID:25751625
- Rnf182: ISO from CTD PMID:18507500
- Ror1: ISO from CTD PMID:28114269
- Rpl23a: ISO from CTD PMID:21466612
- Rpl31: ISO from CTD PMID:21466612
- Rplp2: ISO from CTD PMID:29915430
- Rps4x: ISO from CTD PMID:21466612
- Rps6: ISO from CTD PMID:20197467
- Rps6kb2: ISO from CTD PMID:20953835
- Rps7: ISO from CTD PMID:21466612
- Rps8: ISO from CTD PMID:21466612
- Rrad: ISO from CTD PMID:17195088
- Rspo3 (R-spondin 3): ISO from CTD PMID:17468756
- Runx2: ISO from CTD PMID:32198086
- Rxrb (retinoid X receptor beta): ISO from CTD PMID:22322885
- S100a4: TAS PMID:15856021
- Serpinb2: ISO from CTD PMID:16298037
- Serpinb5: ISO from CTD PMID:16799634
- Setbp1 (SET binding protein 1): ISO from CTD PMID:25751625
- Setd2: ISO from CTD PMID:26437033
- Sfrp1: ISO from CTD PMID:18283316
- Sfrp2: ISO from CTD PMID:18283316
- Sfrp5: ISO from CTD PMID:18283316
- Shmt1: ISO PMID:17311260; ISO from CTD PMID:17595805
- Sim1: ISO from CTD PMID:15818620
- Sirt1: ISO from CTD PMID:19839049
- Slc10a6: ISO from CTD PMID:30186172
- Slc16a3: ISO from CTD PMID:22313602
- Slc28a1: ISO from CTD PMID:16837820
- Slc2a1: ISO from CTD PMID:20197467
- Slc2a10: ISO from CTD PMID:25151356
- Slc2a2: ISO from CTD PMID:19579870
- Slc2a5: ISO from CTD PMID:15449313
- Slc39a6: ISO from CTD PMID:12839489
- Slc5a5: ISO from CTD PMID:12489024
- Slco1b2: ISO from CTD PMID:21457551
- Smad4: ISO from ClinVar PMID:10479724
- Snai1: ISO from CTD PMID:11850205
- Snai2: ISO from CTD PMID:11850205
- Sncg: ISO from CTD PMID:20595634
- Snx32: ISO from CTD PMID:29915430
- Socs1 (suppressor of cytokine signaling 1): ISO PMID:15361843
- Socs2: disease progression, ISO PMID:17651480
- Sod2: ISO PMID:15168344; ISO from CTD PMID:17965603
- Spata18: ISO from CTD PMID:29915430
- Spp1: ISO from CTD PMID:18949741
- Src (SRC proto-oncogene, non-receptor tyrosine kinase): ISO from CTD PMID:21357651 | disease progression, ISO PMID:19830888
- Srebf2: ISO from CTD PMID:30394316
- St14: disease progression, ISO PMID:17163404
- Stard8: ISO from CTD PMID:18507500
- Stat3: ISO from CTD PMID:14975756
- Stat5a: ISO from CTD PMID:15609129; ISO PMID:15609129; ISO PMID:16133357
- Stc2: ISO from CTD PMID:18492817
- Stmn1: ISO from CTD PMID:17659439
- Stxbp4: ISO from CTD PMID:29915430
- Sult1a1: ISO PMID:16328031; ISO PMID:16875543; ISO from CTD PMID:30120701 | disease progression, ISO PMID:15377847 | onset, ISO PMID:12373301
- Syne1: ISO from CTD PMID:18507500
- Synj2: ISO from CTD PMID:16298037
- Tafa4: ISO from CTD PMID:15818620
- Tank: ISO from CTD PMID:16298037
- Tbx3: ISO from CTD PMID:21098263
- Tert: ISO PMID:14654933; ISO from CTD PMID:23535731 | disease progression, ISO PMID:17616810; ISO PMID:17974999 | susceptibility, ISO PMID:17848914
- Tfap2a: ISO from CTD PMID:16204029
- Tff1: disease progression, ISO PMID:16267614
- Tfpi2: ISO from CTD PMID:16298037
- Tfrc: ISO from CTD PMID:16904380
- Tgm2: ISO from CTD PMID:19579870
- Thbs1 (thrombospondin 1): ISO from CTD PMID:9309585
- Themis2 (thymocyte selection associated family member 2): ISO from CTD PMID:19942713
- Timp2: ISO PMID:17240786; ISO PMID:17642161
- Timp4: ISO PMID:9190892
- Tle3: ISO from CTD PMID:19075277
- Tmem25: ISO from CTD PMID:19776672
- Tnf: ISO from CTD PMID:16298037
- Tnfrsf10b: disease progression, ISO PMID:16033835
- Tnfsf10: ISO from CTD PMID:18483385
- Tnip1: ISO from CTD PMID:16298037
- Top2a: ISO from CTD PMID:11583189 | disease progression, ISO PMID:18465341; ISO PMID:18702822; ISO PMID:19996222
- Tox3: ISO from CTD PMID:17529967
- Tp53: ISO from ClinVar PMID:10064694; ISO from ClinVar PMID:11793474; ISO from CTD PMID:12165863; 9 more | susceptibility, ISO PMID:18230179
- Tp53bp1: ISO PMID:12374701; ISO from CTD PMID:30705370
- Tp53bp2 (tumor protein p53 binding protein, 2): ISO from CTD PMID:28650484
- Tp63: ISO from CTD PMID:25739959
- Tp73 (tumor protein p73): ISO from CTD PMID:28212736
- Trerf1: ISO from CTD PMID:19075277
- Trim47: ISO from CTD PMID:31981573
- Trmt11: ISO from CTD PMID:30705370
- Tubb3: ISO from CTD PMID:21781528
- Txn1: ISO from CTD PMID:30396169
- Tymp: disease progression, ISO PMID:16854285
- Tyms: ISO from CTD PMID:16723031
- Ubd: ISO from CTD PMID:29915430
- Ube2c: ISO from CTD PMID:17659439
- Ublcp1: ISO from CTD PMID:29915430
- Umps: ISO from CTD PMID:19020767
- Upk1b: ISO from CTD PMID:25330770
- Uty: severity, ISO PMID:22199269; ISO PMID:23266085
- Vdr: ISO from GAD PMID:15118671; ISO from CTD PMID:16280049
- Vegfa: ISO PMID:19567820; ISO PMID:19722158
- Vegfb: ISO from CTD PMID:23146280
- Vegfc (vascular endothelial growth factor C): ISO from CTD PMID:18509974
- Vim: ISO from CTD PMID:21501481
- Vps39: ISO from CTD PMID:21466612
- Wnt1: ISO from CTD PMID:37580403
- Wnt10b: ISO from CTD PMID:12437293
- Wt1: ISO from CTD PMID:14961577
- Wwox: ISO from CTD PMID:17200365
- Wwp1: ISO PMID:17726579
- Xrcc1: disease progression, ISO PMID:17381415 | susceptibility, ISO PMID:16596326; ISO PMID:19051060
- Xrcc2: ISO from CTD PMID:12023982
- Xrcc3: ISO from CTD PMID:12023982; ISO from GAD PMID:15118671
- Yap1: ISO from CTD PMID:28114269
- Ybx1: ISO from CTD PMID:15703814
- Zc3h11a (zinc finger CCCH-type containing 11A): ISO from CTD PMID:25038754
- Zeb1: ISO from CTD PMID:19839049
- Zeb2: ISO from CTD PMID:19839049
- Zfp366: ISO from CTD PMID:20008677; ISO from CTD PMID:21122099
- Zswim5: ISO from CTD PMID:29915430

Genes annotated directly: ISO from CTD (6):
Ppm1d, Nqo2, Rad51, Phb1, Slc22a18, Rad54l

Genes annotated directly: ISO from ClinVar (4):
- Il2 (interleukin 2)
- Il7r (interleukin 7 receptor)
- Aagab (alpha- and gamma-adaptin binding protein)
- Tgfbr1 (transforming growth factor, beta receptor 1)

Shown not to apply (7):
- Ager : no association, ISO PMID:22497255
- Cyp3a2 : no association, ISO PMID:15180491
- Sult1a1 : no association, ISO PMID:16080486; ISO PMID:16637266
- Mmp9 : no association, ISO PMID:20725776
- Jup : no association, ISO PMID:17008277
- Xrcc1 : no association, ISO PMID:16963196
- Shmt1 : no association, ISO PMID:17311260

Identifier: DOID:9008939
Synonyms: breast neoplasm; breast tumor; breast tumors; human mammary neoplasm; human mammary neoplasms
Parent terms: is a breast disease; is a Neoplasms by Site
Child terms with annotated genes: breast benign neoplasm (2); breast cancer (7167); Male Breast Neoplasms (6); Animal Mammary Neoplasms (319); Inflammatory Breast Neoplasms (3); Triple Negative Breast Neoplasms (24)
